Relations of Homo sapiens ZNF101 in curated interaction databases, through Pathway Commons

ZNF101 interacts with ARF6 (HPRD) [PMID 16737952]; CALCOCO2 (BioGRID/HPRD) [PMID 16189514]; CDK4 (IntAct/BioGRID) [PMID 22094256]; CDK6 (IntAct/BioGRID) [PMID 22094256]; FAXC (BioGRID) [PMID 33961781]; FBLN2 (BioGRID) [PMID 33961781]; HRC (IntAct/BioGRID) [PMID 28514442, 33961781]; KAZALD1 (BioGRID) [PMID 33961781]; KCNA4 (BioGRID) [PMID 33961781]; KRT40 (IntAct/BioGRID) [PMID 25416956]; KRTAP10-1 (BioGRID) [PMID 25416956]; KRTAP10-3 (BioGRID) [PMID 25416956]; KRTAP10-7 (IntAct/BioGRID) [PMID 25416956, 32296183]; KRTAP10-8 (IntAct/BioGRID) [PMID 32296183]; KRTAP12-3 (IntAct/BioGRID) [PMID 32296183]; KRTAP17-1 (IntAct/BioGRID) [PMID 32296183]; LDLRAD1 (BioGRID) [PMID 33961781]; LRP3 (BioGRID) [PMID 33961781]; LTBP2 (BioGRID) [PMID 33961781]; LY6H (BioGRID) [PMID 33961781]; MDFI (IntAct/BioGRID/HPRD) [PMID 16189514, 25416956, 32296183]; NELL2 (IntAct/BioGRID) [PMID 28514442, 33961781]; OC90 (BioGRID) [PMID 33961781]; OIT3 (BioGRID) [PMID 33961781]; PDIA3 (IntAct/BioGRID) [PMID 30021884].
ZNF101 interacts with SPDL1 (BioGRID) [PMID 30258100]; STX7 (IntAct/BioGRID) [PMID 26186194, 28514442, 33961781]; TNFRSF19 (IntAct/BioGRID) [PMID 28514442, 33961781]; TNFRSF1A (IntAct/BioGRID) [PMID 28514442, 33961781]; TNFRSF1B (BioGRID) [PMID 33961781]; ZNF16 (IntAct/BioGRID) [PMID 25416956]; ZNF467 (BioGRID) [PMID 33961781].